membrane-bounded organelle (GO:0043227)
Homo sapiens, miEAA, GO Annotations indirect mature

microRNAs (92):
- hsa-miR-2392
- hsa-miR-3187-3p
- hsa-miR-127-5p
- hsa-miR-936
- hsa-miR-7108-3p
- hsa-miR-100-3p
- hsa-miR-7113-5p
- hsa-miR-147a
- hsa-miR-6837-5p
- hsa-miR-548s
- hsa-miR-876-5p
- hsa-miR-4450
- hsa-miR-3176
- hsa-miR-3938
- hsa-miR-550a-5p
- hsa-miR-222-5p
- hsa-miR-3935
- hsa-miR-219a-2-3p
- hsa-miR-192-5p
- hsa-miR-484
- hsa-miR-193b-3p
- hsa-miR-1271-3p
- hsa-miR-143-5p
- hsa-miR-143-3p
- hsa-miR-296-3p
- hsa-miR-6793-3p
- hsa-miR-4756-3p
- hsa-miR-30b-5p
- hsa-miR-124-3p
- hsa-miR-6818-5p
- hsa-miR-4435
- hsa-miR-218-5p
- hsa-miR-570-3p
- hsa-miR-7853-5p
- hsa-miR-6507-3p
- hsa-miR-4781-3p
- hsa-miR-1229-3p
- hsa-miR-105-5p
- hsa-miR-4733-5p
- hsa-miR-1-5p
- hsa-miR-3928-5p
- hsa-miR-4685-5p
- hsa-miR-3944-5p
- hsa-miR-199a-3p
- hsa-miR-4701-5p
- hsa-miR-4722-5p
- hsa-miR-576-3p
- hsa-let-7a-5p
- hsa-miR-3129-5p
- hsa-miR-101-3p
- hsa-miR-605-3p
- hsa-miR-1286
- hsa-miR-186-5p
- hsa-miR-3976
- hsa-miR-4279
- hsa-miR-6790-3p
- hsa-miR-6821-3p
- hsa-miR-17-5p
- hsa-miR-4720-5p
- hsa-miR-3123
- hsa-miR-193a-3p
- hsa-miR-3606-5p
- hsa-miR-6843-3p
- hsa-miR-1256
- hsa-miR-215-5p
- hsa-miR-5588-5p
- hsa-miR-3133
- hsa-miR-892b
- hsa-miR-199b-3p
- hsa-miR-605-5p
- hsa-miR-6806-3p
- hsa-miR-539-3p
- hsa-miR-6792-5p
- hsa-miR-3925-5p
- hsa-miR-485-3p
- hsa-miR-6883-3p
- hsa-miR-196a-5p
- hsa-miR-3977
- hsa-miR-4799-3p
- hsa-miR-3167
- hsa-miR-556-3p
- hsa-miR-550a-3-5p
- hsa-miR-636
- hsa-miR-6088
- hsa-miR-5683
- hsa-miR-629-3p
- hsa-miR-6848-3p
- hsa-miR-873-5p
- hsa-miR-588
- hsa-miR-627-3p
- hsa-miR-4770
- hsa-miR-1193
